Organism: Mus musculus
Source: MSigDB 2026.2.Mm, GO biological process

Members (5):
- Pot1a (protection of telomeres 1A)
- Pot1b (protection of telomeres 1B)
- Rtel1 (regulator of telomere elongation helicase 1)
- Terf1 (telomeric repeat binding factor 1)
- Terf2 (telomeric repeat binding factor 2)

Gene list: GOBP_REGULATION_OF_TELOMERIC_LOOP_DISASSEMBLY
regulation of telomeric loop disassembly
Exact source: GO:1904533
